Organism: Homo sapiens
Source: GenCC gene-disease validity submissions

Genes (1):
- GNRH1 (gonadotropin releasing hormone 1): strong (autosomal recessive, Ambry Genetics); strong (autosomal recessive, Labcorp Genetics (formerly Invitae)) PMID:19535795 PMID:19567835; strong (autosomal recessive, PanelApp Australia) PMID:19535795 PMID:19567835

Disease: hypogonadotropic hypogonadism 12 with or without anosmia
Identifier: MONDO:0013914
